microRNA set: long-term synaptic depression
Species: Homo sapiens
Database: miEAA, miRPathDB GO Biological process mature

microRNAs (2):
hsa-miR-200a-3p, hsa-miR-153-3p
